Organism: Homo sapiens
Source: Enrichr library Virus-Host PPI P-HIPSTer 2020
Set type: human proteins that interact, or are predicted to interact, with a virus or viral protein
Resource: http://phipster.org/

Genes (59):
- ACTA1 (actin alpha 1, skeletal muscle)
- APP (amyloid beta precursor protein)
- ASAP1 (ArfGAP with SH3 domain, ankyrin repeat and PH domain 1)
- ATM (ATM serine/threonine kinase)
- B2M (beta-2-microglobulin)
- BAG3 (BAG cochaperone 3)
- CD4 (CD4 molecule)
- CD8A (CD8 subunit alpha)
- CD8B (CD8 subunit beta)
- CTLA4 (cytotoxic T-lymphocyte associated protein 4)
- CTNNB1 (catenin beta 1)
- CUL3 (cullin 3)
- ELAVL1 (ELAV like RNA binding protein 1)
- EP300 (EP300 lysine acetyltransferase)
- EZR (ezrin)
- FCHO2 (FCH and mu domain containing endocytic adaptor 2)
- FN1 (fibronectin 1)
- GPA33 (glycoprotein A33)
- GRB2 (growth factor receptor bound protein 2)
- HSPA4 (heat shock protein family A (Hsp70) member 4)
- IGSF6 (immunoglobulin superfamily member 6)
- IGSF8 (immunoglobulin superfamily member 8)
- IQCF5 (IQ motif containing F5)
- LILRB1 (leukocyte immunoglobulin like receptor B1)
- MPZL1 (myelin protein zero like 1)
- MSN (moesin)
- MTA2 (metastasis associated 1 family member 2)
- NCOR2 (nuclear receptor corepressor 2)
- NPM1 (nucleophosmin 1)
- PIK3R1 (phosphoinositide-3-kinase regulatory subunit 1)
- PILRB (paired immunoglobin like type 2 receptor beta)
- Q6P2N6
- RB1 (RB transcriptional corepressor 1)
- RBL1 (RB transcriptional corepressor like 1)
- RBL2 (RB transcriptional corepressor like 2)
- SCN2B (sodium voltage-gated channel beta subunit 2)
- SCN3B (sodium voltage-gated channel beta subunit 3)
- SFN (stratifin)
- SIRPA (signal regulatory protein alpha)
- SIRPB2 (signal regulatory protein beta 2)
- SQSTM1 (sequestosome 1)
- SRC (SRC proto-oncogene, non-receptor tyrosine kinase)
- STAT1 (signal transducer and activator of transcription 1)
- STAT3 (signal transducer and activator of transcription 3)
- TPM4 (tropomyosin 4)
- TRGV3 (T cell receptor gamma variable 3)
- TTN (titin)
- UBD (ubiquitin like modifier D)
- VARS1 (valyl-tRNA synthetase 1)
- VCAM1 (vascular cell adhesion molecule 1)
- VCP (valosin containing protein)
- VPREB3 (V-set pre-B cell surrogate light chain 3)
- VSTM2B (V-set and transmembrane domain containing 2B)
- YWHAB (tyrosine 3-monooxygenase/tryptophan 5-monooxygenase activation protein beta)
- YWHAE (tyrosine 3-monooxygenase/tryptophan 5-monooxygenase activation protein epsilon)
- YWHAG (tyrosine 3-monooxygenase/tryptophan 5-monooxygenase activation protein gamma)
- YWHAH (tyrosine 3-monooxygenase/tryptophan 5-monooxygenase activation protein eta)
- YWHAQ (tyrosine 3-monooxygenase/tryptophan 5-monooxygenase activation protein theta)
- YWHAZ (tyrosine 3-monooxygenase/tryptophan 5-monooxygenase activation protein zeta)

Set: Influenza A virus (A/goose/Guangdong/1/1996(H5N1)) HA2 (gene: HA)
